# Bifid sternum

Organism: Homo sapiens
Source: Human Phenotype Ontology gene annotations

The sternal cleft is a rare congenital anomaly resulting from a fusion failure of the sternum.

Genes with this phenotype in their diseases (2):
- DACT1 (dishevelled binding antagonist of beta catenin 1): Craniorachischisis (ORPHA:63260, occasional)
- RPS6KA3 (ribosomal protein S6 kinase A3): Coffin-Lowry syndrome (OMIM:303600)

Identifier: HP:0010309
Synonyms: Sternal cleft
Parent terms: is a Abnormal sternum morphology
